Disease: Malabsorption Syndromes
Species: Homo sapiens
Database: Rat Genome Database disease ontology annotations
Description: General term for a group of MALNUTRITION syndromes caused by failure of normal INTESTINAL ABSORPTION of nutrients.
Identifier: DOID:9002984
Synonyms: Malabsorption Syndrome
Parent terms: is a disease of metabolism; is a syndrome; is a intestinal disease
Child terms with annotated genes: chylomicron retention disease (3); microvillus inclusion disease (4); congenital diarrhea 5 with tufting enteropathy (2); congenital malabsorptive diarrhea 4 (1); glucose-galactose malabsorption (1); hereditary folate malabsorption (1); lactose intolerance (14); short bowel syndrome (4); celiac disease (70); Whipple disease (1); Steatorrhea (4); Microvillus Inclusion Disease 2 (1); Imerslund-Grasbeck Syndrome (4); hyperhomocysteinemia (57)
Evidence codes: EXP inferred from experiment; IAGP association of genotype and phenotype

Genes annotated directly (2):
- SLC5A1 (solute carrier family 5 member 1): IAGP PMID:2008213
- SLC46A1 (solute carrier family 46 member 1): EXP from CTD PMID:17129779

Further genes annotated to more specific terms (158):
ABCC6, ABCD4, ACE, ADNP, AGT, AHCY, AIRE, AMN, APOB, APOC3, APOE, ASAH2, ASXL3, ATP1A1, ATP1A2, BACH2, BCHE, CAPN8, CASP1, CBLIF, CBS, CCL2, CCR4, CD14, CD163,
CD36, CD80, CDC42, CFTR, CHAMP1, CLMP, CSNK2A1, CSNK2B, CTH, CTLA4, CUBN, CXCL1, CXCL10, CXCL11, CXCL5, CXCL9, DCDC2, DEAF1, DES, DGAT1, DYRK1A, ECE1, EDNRA, EDNRB, ENG,
EPCAM, ETS1, F10, F12, F2, F8, FBN1, FCGR3A, G6PD, GBP5, GFAP, GNMT, GPX1, GRIA1, GRIN2A, GRIN2B, H3-3B, HCFC1, HLA-DPB1, HLA-DQA1, HLA-DQB1, HLA-DRB1, ICAM1, ICOS, ICOSLG,
IFI27, IFNG, IL10, IL15, IL1B, IL21, IL23R, IL6, INSR, KRTAP10-1, LCN2, LCT, LEP, LEPR, LMBRD1, LOC126860871, LPL, LRAT, LRBA, MAST3, MBD5, MCM6, MMACHC, MMADHC, MMP12,
MMP3, MMP9, MT-TK, MTHFR, MTR, MTRR, MYO5B, MYO9B, NAA10, NALCN, NEUROG3, NGF, NPHS1, NPPB, PCK1, PER3, PITPNA, PIWIL2, PKHD1, POLG, PON1, PON3, PRDX1, PTEN, PYCARD,
PYCR1, RAC1, RUNX3, S100A9, SAR1B, SCN2A, SCNN1G, SETBP1, SLC10A2, SLC2A10, SLC51B, SLC6A14, SNHG22, SNRNP200, SOAT2, SOD2, STX3, TBCE, TFF1, TFRC, TGM2, THAP11, THEMIS, TIMP1, TNF,
TNFRSF14, TNFRSF9, TSEN54, UBD, UGT1A4, UPB1, VNN1, ZMIZ1
